Organism: Macaca mulatta
Source: Gene Ontology annotations
Aspect: biological process
Evidence codes: IEA electronic annotation

Genes annotated directly (2):
- SLC9A8 (solute carrier family 9 member A8): involved in, IEA
- UBE3A (ubiquitin protein ligase E3A): involved in, IEA

GO term: Golgi lumen acidification
Any process that reduces the pH of the Golgi lumen, corresponding to an increase in hydrogen ion concentration.
Identifier: GO:0061795
Synonyms: Golgi apparatus lumen acidification
Parent terms: is a intracellular pH reduction
